DG(16:0/16:0/0:0) (HMDB07098)
Homo sapiens, Enrichr library HMDB Metabolites

Set type: enzymes and proteins linked to a metabolite
Resource: http://www.hmdb.ca/downloads

Genes (61):
- AWAT1 (acyl-CoA wax alcohol acyltransferase 1)
- AWAT2 (acyl-CoA wax alcohol acyltransferase 2)
- CDIPT (CDP-diacylglycerol--inositol 3-phosphatidyltransferase)
- CDS1 (CDP-diacylglycerol synthase 1)
- CDS2 (CDP-diacylglycerol synthase 2)
- CEL (carboxyl ester lipase)
- CHPT1 (choline phosphotransferase 1)
- DAGLA (diacylglycerol lipase alpha)
- DAGLB (diacylglycerol lipase beta)
- DGAT2 (diacylglycerol O-acyltransferase 2)
- DGAT2L6 (diacylglycerol O-acyltransferase 2 like 6)
- DGAT2L7P (diacylglycerol O-acyltransferase 2 like 7, pseudogene)
- DGKA (diacylglycerol kinase alpha)
- DGKB (diacylglycerol kinase beta)
- DGKD (diacylglycerol kinase delta)
- DGKE (diacylglycerol kinase epsilon)
- DGKG (diacylglycerol kinase gamma)
- DGKH (diacylglycerol kinase eta)
- DGKI (diacylglycerol kinase iota)
- DGKK (diacylglycerol kinase kappa)
- DGKQ (diacylglycerol kinase theta)
- DGKZ (diacylglycerol kinase zeta)
- LIPA (lipase A, lysosomal acid type)
- LIPC (lipase C, hepatic type)
- LIPE (lipase E, hormone sensitive type)
- LIPF (lipase F, gastric type)
- LIPG (lipase G, endothelial type)
- LPL (lipoprotein lipase)
- MOGAT1 (monoacylglycerol O-acyltransferase 1)
- MOGAT2 (monoacylglycerol O-acyltransferase 2)
- MOGAT3 (monoacylglycerol O-acyltransferase 3)
- PGS1 (phosphatidylglycerophosphate synthase 1)
- PLCB1 (phospholipase C beta 1)
- PLCB2 (phospholipase C beta 2)
- PLCB3 (phospholipase C beta 3)
- PLCB4 (phospholipase C beta 4)
- PLCD1 (phospholipase C delta 1)
- PLCD3 (phospholipase C delta 3)
- PLCD4 (phospholipase C delta 4)
- PLCE1 (phospholipase C epsilon 1)
- PLCG1 (phospholipase C gamma 1)
- PLCG2 (phospholipase C gamma 2)
- PLCH2 (phospholipase C eta 2)
- PLCL1 (phospholipase C like 1 (inactive))
- PLCL2 (phospholipase C like 2)
- PNLIP (pancreatic lipase)
- PNLIPRP1 (pancreatic lipase related protein 1)
- PNLIPRP2 (pancreatic lipase related protein 2 (gene/pseudogene))
- PNPLA3 (patatin like domain 3, 1-acylglycerol-3-phosphate O-acyltransferase)
- PRKCA (protein kinase C alpha)
- PRKCB (protein kinase C beta)
- PRKCD (protein kinase C delta)
- PRKCE (protein kinase C epsilon)
- PRKCG (protein kinase C gamma)
- PRKCH (protein kinase C eta)
- PRKCI (protein kinase C iota)
- PRKCQ (protein kinase C theta)
- PRKCZ (protein kinase C zeta)
- PRKD1 (protein kinase D1)
- PRKD2 (protein kinase D2)
- PRKD3 (protein kinase D3)
